Gene list: Cer(d18:0/14:0)
Species: Homo sapiens
Database: Harmonizome dataset HMDB Metabolites of Enzymes
Link: http://www.hmdb.ca/metabolites/HMDB11759
Set type: metabolite
Association: protein-metabolite associations by manual literature curation
Measurement: association by literature curation

Genes (64):
- ABCA7 (ATP binding cassette subfamily A member 7)
- ACER1 (alkaline ceramidase 1)
- ACER2 (alkaline ceramidase 2)
- ASAH1 (N-acylsphingosine amidohydrolase 1)
- ASAH2 (N-acylsphingosine amidohydrolase 2)
- ASAH2B (N-acylsphingosine amidohydrolase 2B)
- B3GALT5 (beta-1,3-galactosyltransferase 5)
- B3GNT5 (UDP-GlcNAc:betaGal beta-1,3-N-acetylglucosaminyltransferase 5)
- CD1A (CD1a molecule)
- CD1B (CD1b molecule)
- CD1C (CD1c molecule)
- CD1D (CD1d molecule)
- CD1E (CD1e molecule)
- CERK (ceramide kinase)
- CERS1 (ceramide synthase 1)
- CERS5 (ceramide synthase 5)
- CERT1 (ceramide transporter 1)
- CPTP (ceramide-1-phosphate transfer protein)
- ENPP7 (ectonucleotide pyrophosphatase/phosphodiesterase 7)
- GALC (galactosylceramidase)
- GBA1 (glucosylceramidase beta 1)
- GBA2 (glucosylceramidase beta 2)
- GBGT1 (globoside alpha-1,3-N-acetylgalactosaminyltransferase 1 (FORS blood group))
- GLTP (glycolipid transfer protein)
- GLTPD2 (glycolipid transfer protein domain containing 2)
- GM2A (ganglioside GM2 activator)
- GPAA1 (glycosylphosphatidylinositol anchor attachment 1)
- KLRB1 (killer cell lectin like receptor B1)
- LBP (lipopolysaccharide binding protein)
- NPC2 (NPC intracellular cholesterol transporter 2)
- NSMAF (neutral sphingomyelinase activation associated factor)
- PIGA (phosphatidylinositol glycan anchor biosynthesis class A)
- PIGB (phosphatidylinositol glycan anchor biosynthesis class B)
- PIGC (phosphatidylinositol glycan anchor biosynthesis class C)
- PIGF (phosphatidylinositol glycan anchor biosynthesis class F)
- PIGG (phosphatidylinositol glycan anchor biosynthesis class G (EMM blood group))
- PIGH (phosphatidylinositol glycan anchor biosynthesis class H)
- PIGK (phosphatidylinositol glycan anchor biosynthesis class K)
- PIGL (phosphatidylinositol glycan anchor biosynthesis class L)
- PIGM (phosphatidylinositol glycan anchor biosynthesis class M)
- PIGN (phosphatidylinositol glycan anchor biosynthesis class N)
- PIGO (phosphatidylinositol glycan anchor biosynthesis class O)
- PIGP (phosphatidylinositol glycan anchor biosynthesis class P)
- PIGQ (phosphatidylinositol glycan anchor biosynthesis class Q)
- PIGS (phosphatidylinositol glycan anchor biosynthesis class S)
- PIGT (phosphatidylinositol glycan anchor biosynthesis class T)
- PIGU (phosphatidylinositol glycan anchor biosynthesis class U)
- PIGV (phosphatidylinositol glycan anchor biosynthesis class V)
- PIGW (phosphatidylinositol glycan anchor biosynthesis class W)
- PIGX (phosphatidylinositol glycan anchor biosynthesis class X)
- PIGY (phosphatidylinositol glycan anchor biosynthesis class Y)
- PIGZ (phosphatidylinositol glycan anchor biosynthesis class Z (Gwada blood group))
- PLEKHA8 (pleckstrin homology domain containing A8)
- PLEKHA8P1 (pleckstrin homology domain containing A8 pseudogene 1)
- SGMS1 (sphingomyelin synthase 1)
- SGMS2 (sphingomyelin synthase 2)
- SGPL1 (sphingosine-1-phosphate lyase 1)
- SMPD1 (sphingomyelin phosphodiesterase 1)
- SMPD2 (sphingomyelin phosphodiesterase 2)
- SMPD3 (sphingomyelin phosphodiesterase 3)
- SMPD4 (sphingomyelin phosphodiesterase 4)
- SPHK1 (sphingosine kinase 1)
- UGCG (UDP-glucose ceramide glucosyltransferase)
- UGT8 (UDP glycosyltransferase 8)
